heart conduction disease
Saccharomyces cerevisiae S288C, Alliance of Genome Resources disease annotations

A cardiovascular system disease that involves the heart's electrical conduction system.

Identifier: DOID:10273
Synonyms: conduction system disorder; heart rhythm disease
Parent terms: is a heart disease
Child terms with annotated genes: Brugada syndrome (3); short QT syndrome (1); sinoatrial node disease (3); atrial fibrillation (10); catecholaminergic polymorphic ventricular tachycardia (3); progressive familial heart block (1); Wolff-Parkinson-White syndrome (2)
Evidence codes: IEA electronic annotation

Associated genes (5):
- CPT1 (diacylglycerol cholinephosphotransferase): implicated via orthology, IEA based on bbc (Dme)
- ECT1 (ethanolamine-phosphate cytidylyltransferase): implicated via orthology, IEA based on Pect (Dme)
- HMS1 (Hms1p): implicated via orthology, IEA based on SREBP (Dme)
- RCK2 (serine/threonine protein kinase RCK2): implicated via orthology, IEA based on CaMKII (Dme)
- TOK1 (Tok1p): implicated via orthology, IEA based on sand (Dme)

Further genes annotated to more specific terms (19):
- BOR1 (Bor1p)
- CCH1 (calcium channel protein CCH1)
- CMD1 (calmodulin)
- FPR1 (peptidylprolyl isomerase FPR1)
- GAT1 (Gat1p)
- GPD1 (glycerol-3-phosphate dehydrogenase (NAD(+)) GPD1)
- GPD2 (glycerol-3-phosphate dehydrogenase (NAD(+)) GPD2)
- GZF3 (Gzf3p)
- MLC1 (Mlc1p)
- MYO1 (myosin 1)
- NUP157 (Nup157p)
- NUP170 (Nup170p)
- PEP4 (proteinase A)
- SNF4 (AMP-activated serine/threonine-protein kinase regulatory subunit SNF4)
- SOD1 (superoxide dismutase SOD1)
- STE4 (G protein subunit beta)
- TSC13 (trans-2-enoyl-CoA reductase (NADPH) TSC13)
- VMR1 (putative ATP-binding cassette multidrug transporter VMR1)
- YBT1 (bile acid-transporting ATPase YBT1)
